ALX4 (ALX homeobox 4)
Homo sapiens, ChEA3, GTEx co-expression library

Content: the 300 genes whose expression follows the factor's most closely across GTEx samples

Co-expressed genes (300):
IRX1, TRPS1, LMX1B, IRX5, TFAP2B, SFRP1, IRX2, ANKRD30A, VTCN1, TNN, SLC39A6, ROCR, OXTR, LINC01152, GABRP, LINC00993, IRX3, MUCL1, TFAP2C, GSC, LINC01819, ATP13A5, STAC2, EN1, OBP2B,
GLI3, KRT17, ELF5, MELTF, TFAP2A, LINC00504, STC2, CYP4Z2P, HOXC6, SMAD1, CAPN6, SCGB1D2, PTPN14, HCAR1, LINC01761, MAML2, TWIST1, MYOF, GPNMB, HOXC13, KIT, TMEM237, CXCL14, ARHGAP40, GATA3,
KRT75, EGFR, CTSK, HOXC13-AS, F2RL2, IRX2-DT, GATA3-AS1, TM4SF1-AS1, RPS18, CA6, PUM1, MMP27, RUNX1, NFIB, HOXC9, FKBP9, LMNA, PTGES, LINC01956, ADGRD2, SCAF8, LRRC15, EEF1G, APPL2, LAMC2,
XG, LRIG3, DLX4, SLC28A3, CLDN8, SERHL2, LINC01875, KRT73, ADGRA2, ADAM12, HOXC8, PTK7, HOXC-AS2, ACVR2A, DLX3, MSX2, NTF4, HOXA9, FRMD6, CITED4, CST6, PI15, RPL32, CHD9, CXCL12,
MMP14, CD109, PAX3, HOXC-AS3, RTL10, PCOLCE, MAP3K1, DCD, COL1A1, LINC01397, OXGR1, OVCH2, HOXC-AS1, HOXC11, EEF2K, EPHB3, ATP6V1B1, RPS14, MED13L, RPL29, PSORS1C2, ADAMTS12, LINC00445, AUTS2, ADAMTS5,
DNASE1L2, NLRP13, QSER1, PCDH18, RPL12, MYBBP1A, MXRA5, ANO1, ZZZ3, IL22RA2, S100A3, APCDD1, RPL27, SP6, KLK5, ITPRID1, RPL10A, DKK2, AMOTL2, THSD1, EFNA5, AJUBA, SLC35D4, SNAI2, CCDC80,
JAG2, BOC, TMEM45A, NLRP8, RPL7, CASZ1, KRT28, ARSH, LINC00640, TBX1, PIAS3, HOXC10, CNOT12, SP3, BTF3, AZGP1, OLFML3, RPL39, PRRX1, RPLP1, NEU2, FZD6, PNLIPRP3, PDGFRL, CD248,
IL20RA, EDDM13, RPL30, LAMA3, KRT32, NAALADL2, PLA2G2F, HOXC4, SNX21, CD44, TMEM119, LIMA1, MGME1, PALMD, COL17A1, NOTCH2, CGB7, CLEC11A, ARHGAP29, ANXA2, COL1A2, SAV1, LINC02017, KRT82, LINC00517,
RPL23, KRT27, PRR9, AGAP2-AS1, IFFO2, DEGS1, RACK1, YTHDF2, VSIG8, TMEM170A, ADAM15, KCNAB1-AS1, RPS15A, MNMIP1, FBL, SMAD5, FBXO28, BPIFC, KRT14, RPS13, SLC26A5, ARID1B, IGFL2, LYG2, MXRA8,
AACS, HR, RUBCN, MLANA, ACVR1, APCDD1L-DT, ARL15, IL17RD, SH3PXD2B, RFX7, RPS23, RASSF10, PGRMC2, RPLP0, BCAR3, TRAF3IP2, VANGL2, RPL36A, KRT25, KRT80, TP63, MRC2, TYR, LDLRAD3, CX3CL1,
SUFU, RAD23B, GAS1, KRT26, SLC12A2, TP53, NKPD1, IRX4, TACR1, SIM1, CD276, RBM3, FOXN1, LUARIS, ARHGEF19, RFX8, PMEL, ZNF703, FOXI3, NXPH4, SNHG29, COL7A1, IRX6, MRTFB, TNFRSF19,
HOXA7, PARD6G, LINC01117, KRT74, MIDEAS, NFIX, KRT39, PKP1, SLC12A9-AS1, KIAA1217, TMEM87A, POU2F3, ABCC11, KLF8, PITPNM1, ACTBL2, RPL8, CACHD1, RNF39, LGALS7, WEE2-AS1, CDK2AP2, CEP68, DMKN, DST
